Gene set: positive regulation of MAP kinase activity
Species: Homo sapiens
Database: Harmonizome dataset GO Biological Process Annotations 2023
Description: Any process that activates or increases the frequency, rate or extent of MAP kinase activity. (Gene Ontology, GO_0043406)
Link: http://amigo.geneontology.org/amigo/term/GO_0043406
Set type: biological process
Association: gene-biological process associations from curated gene annotations
Measurement: association by literature curation

Genes (92):
PIK3R6, VEGFA, EDN3, FGF2, PIK3CG, GHR, TRAF2, DVL3, EGFR, EDN1, SASH1, INSR, PDGFC, IL34, TNFRSF11A, TGFB1, CD24, DVL2, RASGRP1, PAK1, PTPN1, FLT1, DKK1, IRAK1, ARHGEF5,
FGF1, LRRK2, DIRAS1, TNF, RPS3, CRIPTO, MAP4K2, EGF, TAOK3, CCL19, ROBO1, S100A12, TNFSF11, THBS1, HRAS, MAP3K5, PDGFRB, DUSP19, EZH2, ERN1, ERP29, GH1, FGF18, MAP2K5, DAB2IP,
HTR2B, ELANE, TENM1, NTRK3, WNT5A, PLA2G1B, PDCD10, ADAM9, FLT3, CD40, ADAM8, ADRA2A, PIK3R5, PDGFA, NTF3, PDGFB, KIT, EPGN, TRAF6, TLR9, MAP3K4, MAP3K13, DRD4, NEK10, TGFA,
TPD52L1, FGFR1, DIRAS2, MAP3K12, MAP3K7, TLR6, MAP3K10, FZD10, ERBB2, NOD2, MEF2C, PDGFD, IL1B, MST1R, TLR4, MAP3K11, MAP2K7
